Gene list: hemolytic
Organism: Homo sapiens
Source: Harmonizome dataset GeneRIF Biological Term Annotations
Set type: biological term
Association: gene-biological term associations from literature-supported statements describing functions of genes
Measurement: association by literature curation

Genes (52):
- A4GALT (alpha 1,4-galactosyltransferase (P1PK blood group))
- ACKR3 (atypical chemokine receptor 3)
- ADAMTS13 (ADAM metallopeptidase with thrombospondin type 1 motif 13)
- C3 (complement C3)
- C4BPA (complement component 4 binding protein alpha)
- CD46 (CD46 molecule)
- CD47 (CD47 molecule)
- CD55 (CD55 molecule (Cromer blood group))
- CD59 (CD59 molecule (CD59 blood group))
- CFB (complement factor B)
- CFH (complement factor H)
- CFHR1 (complement factor H related 1)
- CFHR3 (complement factor H related 3)
- CFHR4 (complement factor H related 4)
- CFHR5 (complement factor H related 5)
- CFI (complement factor I)
- CLU (clusterin)
- COL4A1 (collagen type IV alpha 1 chain)
- CR1 (complement C3b/C4b receptor 1 (Knops blood group))
- CTLA4 (cytotoxic T-lymphocyte associated protein 4)
- CX3CL1 (C-X3-C motif chemokine ligand 1)
- CXCL12 (C-X-C motif chemokine ligand 12)
- CXCR4 (C-X-C motif chemokine receptor 4)
- F3 (coagulation factor III, tissue factor)
- G6PD (glucose-6-phosphate dehydrogenase)
- GPI (glucose-6-phosphate isomerase)
- H6PD (hexose-6-phosphate dehydrogenase/glucose 1-dehydrogenase)
- HBB (hemoglobin subunit beta)
- IL10 (interleukin 10)
- IL17A (interleukin 17A)
- IL2RA (interleukin 2 receptor subunit alpha)
- IL4R (interleukin 4 receptor)
- ITPA (inosine triphosphatase)
- KLF1 (KLF transcription factor 1)
- LCN2 (lipocalin 2)
- NT5C3A (5'-nucleotidase, cytosolic IIIA)
- PIGA (phosphatidylinositol glycan anchor biosynthesis class A)
- PKLR (pyruvate kinase L/R)
- PLG (plasminogen)
- PRDX2 (peroxiredoxin 2)
- PTPN6 (protein tyrosine phosphatase non-receptor type 6)
- SIRPA (signal regulatory protein alpha)
- SLC28A3 (solute carrier family 28 member 3)
- SLC2A1 (solute carrier family 2 member 1)
- SLC4A1 (solute carrier family 4 member 1 (Diego blood group))
- SLEH1 (systemic lupus erythematosus with hemolytic anemia 1)
- SPTA1 (spectrin alpha, erythrocytic 1)
- STIM1 (stromal interaction molecule 1)
- TFRC (transferrin receptor)
- THBD (thrombomodulin)
- TLR4 (toll like receptor 4)
- UGT1A1 (UDP glucuronosyltransferase family 1 member A1)
